Set: Regulation of Mitotic Sister Chromatid Segregation (GO:0033047)
Species: Homo sapiens
Database: Enrichr library GO Biological Process 2026
Set type: genes annotated to a Gene Ontology biological process
Resource: http://www.geneontology.org/

Genes (11):
ANAPC15, AURKB, CCNB1, CDK1, CDK5RAP2, DUSP1, KAT5, KNL1, LCMT1, PRP4K, USP44
